Microglia Pathogen Phagocytosis Pathway
Homo sapiens, miEAA, miRPathDB WikiPathways mature

microRNAs (8):
- hsa-miR-4643
- hsa-miR-126-3p
- hsa-miR-425-3p
- hsa-miR-5572
- hsa-miR-455-5p
- hsa-miR-542-3p
- hsa-miR-218-1-3p
- hsa-miR-2117
